GO term: glucan 1,4-alpha-glucosidase activity
Species: Candidozyma auris
Database: Gene Ontology annotations
Description: Catalysis of the hydrolysis of terminal (1->4)-linked alpha-D-glucose residues successively from non-reducing ends of the chains with release of beta-D-glucose.
Identifier: GO:0004339
Synonyms: glucoamylase activity
Parent terms: is a alpha-glucosidase activity
Aspect: molecular function
Evidence codes: IEA electronic annotation

Genes annotated directly (1):
- CJI97_000365: enables, IEA
